Phenotype: Paraplegia
Species: Homo sapiens
Database: Human Phenotype Ontology gene annotations
Description: Severe or complete weakness of both lower extremities with sparing of the upper extremities.
Identifier: HP:0010550
Synonyms: Leg paralysis
Parent terms: is a Paraplegia/paraparesis
Child terms with annotated genes: Spastic paraplegia (122)

Genes with this phenotype in their diseases (42):
- ABCD3 (ATP binding cassette subfamily D member 3): Oculopharyngodistal myopathy (ORPHA:98897, very rare)
- ANOS1 (anosmin 1): Kallmann syndrome (ORPHA:478, occasional)
- ATL1 (atlastin GTPase 1): hereditary spastic paraplegia 3A (OMIM:182600)
- B3GALT6 (beta-1,3-galactosyltransferase 6): spondyloepimetaphyseal dysplasia with joint laxity, type 1, with or without fractures (OMIM:271640)
- CCDC141 (coiled-coil domain containing 141): Kallmann syndrome (ORPHA:478, occasional)
- CHD7 (chromodomain helicase DNA binding protein 7): Kallmann syndrome (ORPHA:478, occasional)
- CKAP2L (cytoskeleton associated protein 2L): Filippi syndrome (ORPHA:3255, frequent)
- DCC (DCC netrin 1 receptor): Kallmann syndrome (ORPHA:478, occasional)
- DUSP6 (dual specificity phosphatase 6): Kallmann syndrome (ORPHA:478, occasional)
- EEFSEC (eukaryotic elongation factor, selenocysteine-tRNA specific): neurodevelopmental disorder with progressive spasticity and brain abnormalities (OMIM:621102, 3/3)
- ELFN1 (extracellular leucine rich repeat and fibronectin type III domain containing 1): Dursun-Ozgul neurodevelopmental syndrome (OMIM:621344, 1/1)
- EMX2 (empty spiracles homeobox 2): Kallmann syndrome (ORPHA:478, occasional)
- FEZF1 (FEZ family zinc finger 1): Kallmann syndrome (ORPHA:478, occasional)
- FGF17 (fibroblast growth factor 17): Kallmann syndrome (ORPHA:478, occasional)
- FGF8 (fibroblast growth factor 8): Kallmann syndrome (ORPHA:478, occasional)
- FGFR1 (fibroblast growth factor receptor 1): Kallmann syndrome (ORPHA:478, occasional)
- FLRT3 (fibronectin leucine rich transmembrane protein 3): Kallmann syndrome (ORPHA:478, occasional)
- GIPC1 (GIPC PDZ domain containing family member 1): Oculopharyngodistal myopathy (ORPHA:98897, very rare)
- HESX1 (HESX homeobox 1): Kallmann syndrome (ORPHA:478, occasional)
- HS6ST1 (heparan sulfate 6-O-sulfotransferase 1): Kallmann syndrome (ORPHA:478, occasional)
- IL17RD (interleukin 17 receptor D): Kallmann syndrome (ORPHA:478, occasional)
- L1CAM (L1 cell adhesion molecule): MASA syndrome (OMIM:303350)
- LRP12 (LDL receptor related protein 12): Oculopharyngodistal myopathy (ORPHA:98897, very rare)
- NAGS (N-acetylglutamate synthase): Hyperammonemia due to N-acetylglutamate synthase deficiency (ORPHA:927, very rare)
- NDNF (neuron derived neurotrophic factor): Kallmann syndrome (ORPHA:478, occasional)
- NFU1 (NFU1 iron-sulfur cluster scaffold): hereditary spastic paraplegia 93 (OMIM:620938, 10/10)
- NOTCH2NLC (notch 2 N-terminal like C): Oculopharyngodistal myopathy (ORPHA:98897, very rare)
- NUTM2B-AS1 (NUTM2B antisense RNA 1): Oculopharyngodistal myopathy (ORPHA:98897, very rare)
- PROK2 (prokineticin 2): Kallmann syndrome (ORPHA:478, occasional)
- PROKR2 (prokineticin receptor 2): Kallmann syndrome (ORPHA:478, occasional)
- RASA1 (RAS p21 protein activator 1): Parkes Weber syndrome (ORPHA:90307, very rare)
- RILPL1 (Rab interacting lysosomal protein like 1): Oculopharyngodistal myopathy (ORPHA:98897, very rare)
- SAMD9 (sterile alpha motif domain containing 9): MIRAGE syndrome (OMIM:617053, 2/11)
- SEMA3A (semaphorin 3A): Kallmann syndrome (ORPHA:478, occasional)
- SOX10 (SRY-box transcription factor 10): Kallmann syndrome (ORPHA:478, occasional)
- SP110 (SP110 nuclear body protein): Hepatic veno-occlusive disease-immunodeficiency syndrome (ORPHA:79124, occasional)
- SPAST (spastin): hereditary spastic paraplegia 4 (OMIM:182601)
- SPRY4 (sprouty RTK signaling antagonist 4): Kallmann syndrome (ORPHA:478, occasional)
- TACR3 (tachykinin receptor 3): Kallmann syndrome (ORPHA:478, occasional)
- TTR (transthyretin): amyloidosis, hereditary systemic 1 (OMIM:105210)
- WDR11 (WD repeat domain 11): Kallmann syndrome (ORPHA:478, occasional)
- ZFYVE26 (zinc finger FYVE-type containing 26): hereditary spastic paraplegia 15 (OMIM:270700)

Further genes annotated to more specific terms (117):
ABCD1, ABHD16A, AIFM1, ALDH18A1, ALDH3A2, ALS2, AMFR, AMPD2, AP4B1, AP4E1, AP4M1, AP4S1, AP5Z1, ARL6IP1, ARSI, ASCC3, ATP13A2, ATP5F1A, ATP5F1D, ATP5F1E, ATP5MC3, ATP5MK, ATP5PO, ATPAF2, ATRX,
B4GALNT1, BSCL2, C19orf12, CACNA1D, CAPN1, CCT5, CPT1C, CYP2U1, CYP7B1, DDHD1, DDHD2, DNM1L, DSTYK, ELOVL1, ENTPD1, ERLIN2, FA2H, FARS2, FLRT1, FLVCR1, GAN, GBA1, GBA2, GBE1, GJC2,
GPT2, HACE1, HPDL, HSPD1, IBA57, INTS8, KDM5C, KIDINS220, KIF1A, KIF5A, KLC2, KPNA3, KY, LAMB1, LYST, MAG, MAN2B1, MARS1, MECP2, MT-ATP6, MT-ATP8, MTRFR, NIPA1, NT5C2, OPA1,
PAX3, PDHX, PEX3, PGAP1, PI4KA, PLP1, PNPLA6, PPIB, RAB3GAP2, RAP1GDS1, REEP1, REEP2, RNASEH2B, RNF170, RNF220, RPS6KC1, RTN2, SELENOI, SETX, SLC16A2, SLC25A15, SLC2A1, SLC33A1, SPART, SPG11,
SPG21, SPG7, SPTAN1, STXBP1, TECPR2, TFG, TOE1, UBAP1, UCHL1, USP8, VAMP1, VCP, VPS37A, WASHC5, WDR45B, WDR48, ZFR
